# Neural cells, Retina

Organism: Mus musculus
Source: singleCellBase
Tissue: Retina

Markers, PMID 32075759 (2):
- Cabp5 (calcium binding protein 5)
- Otx2 (orthodenticle homeobox 2)

Markers, PMID 32075759 (2):
Cabp5 Otx2

Subtypes: Bipolar neurons
Papers: STAT Signaling Modifies Ascl1 Chromatin Binding and Limits Neural Regeneration from Muller Glia in Adult Mouse Retina
